Organism: Danio rerio
Source: FishEnrichr library GO Biological Process GeneRIF Predicted zscore
Set type: genes predicted for the term from their co-expression with genes already linked to it

Genes (87):
- adgra2 (adhesion G protein-coupled receptor A2)
- ajuba (ajuba LIM protein)
- akap12b (A-kinase anchoring protein 12b)
- akt2 (AKT serine/threonine kinase 2)
- amotl2a (angiomotin like 2a)
- arf1 (ARF GTPase 1)
- atp2a1 (ATPase sarcoplasmic/endoplasmic reticulum Ca2+ transporting 1)
- boc (BOC cell adhesion associated, oncogene regulated)
- ccnd1 (cyclin D1)
- cdh2 (cadherin 2, type 1, N-cadherin (neuronal))
- cdon (cell adhesion associated, oncogene regulated)
- col11a2 (collagen, type XI, alpha 2)
- col12a1a (collagen, type XII, alpha 1a)
- col12a1b (collagen, type XII, alpha 1b)
- col18a1a (collagen type XVIII alpha 1 chain a)
- col1a1a (collagen, type I, alpha 1a)
- col1a1b (collagen, type I, alpha 1b)
- col2a1b (collagen, type II, alpha 1b)
- col4a5 (collagen type IV alpha 5 chain)
- col4a6 (collagen, type IV, alpha 6)
- ctcf (CCCTC-binding factor (zinc finger protein))
- dcaf7 (ddb1 and cul4 associated factor 7)
- dla (deltaA)
- dld (deltaD)
- dvl2 (dishevelled segment polarity protein 2)
- elavl1a (ELAV like RNA binding protein 1a)
- ephb4a (eph receptor B4a)
- ephb4b (eph receptor B4b)
- ewsr1a (EWS RNA binding protein 1a)
- fbn3 (fibrillin 3)
- fermt2 (FERM domain containing kindlin 2)
- fgf3 (fibroblast growth factor 3)
- fgfr1a (fibroblast growth factor receptor 1a)
- fgfr2 (fibroblast growth factor receptor 2)
- fn1a (fibronectin 1a)
- fras1 (Fraser extracellular matrix complex subunit 1)
- frem1b (Fras1 related extracellular matrix 1b)
- frem3 (Fras1 related extracellular matrix 3)
- fzd2 (frizzled class receptor 2)
- fzd7a (frizzled class receptor 7a)
- gli1 (GLI family zinc finger 1)
- gli2a (GLI family zinc finger 2a)
- gli2b (GLI family zinc finger 2b)
- gpc4 (glypican 4)
- gspt1l (G1 to S phase transition 1, like)
- hapln1a (hyaluronan and proteoglycan link protein 1a)
- hmcn2 (hemicentin 2)
- hspg2 (heparan sulfate proteoglycan 2)
- id1 (inhibitor of DNA binding 1, HLH protein)
- igf2bp1 (insulin like growth factor 2 mRNA binding protein 1)
- isl2a (ISL LIM homeobox 2a)
- ism1 (isthmin 1)
- itga8 (integrin subunit alpha 8)
- itgb1a (integrin subunit beta 1a)
- lamb1a (laminin subunit beta 1a)
- lrp5 (low density lipoprotein receptor-related protein 5)
- mdka (midkine a)
- meis1b (Meis homeobox 1 b)
- mmp14b (matrix metallopeptidase 14b (membrane-inserted))
- mmp15a (matrix metallopeptidase 15a)
- myh10 (myosin, heavy chain 10, non-muscle)
- mylpfa (myosin light chain, phosphorylatable, fast skeletal muscle a)
- net1 (neuroepithelial cell transforming 1)
- ngs (notochord granular surface)
- notch3 (notch receptor 3)
- nr2f1a (nuclear receptor subfamily 2, group F, member 1a)
- pcdh18b (protocadherin 18b)
- pcna (proliferating cell nuclear antigen)
- pdgfra (platelet-derived growth factor receptor, alpha polypeptide)
- plod1a (procollagen-lysine, 2-oxoglutarate 5-dioxygenase 1a)
- prickle1b (prickle homolog 1b)
- prpf8 (pre-mRNA processing factor 8)
- rad21a (RAD21 cohesin complex component a)
- sae1 (SUMO1 activating enzyme subunit 1)
- sfrp2 (secreted frizzled-related protein 2)
- smarca4a (SWI/SNF related BAF chromatin remodeling complex subunit ATPase 4a)
- smo (smoothened, frizzled class receptor)
- smyhc1 (slow myosin heavy chain 1)
- sox9a (SRY-box transcription factor 9a)
- tfap2a (transcription factor AP-2 alpha)
- thbs4b (thrombospondin 4b)
- tnnt3a (troponin T type 3a (skeletal, fast))
- vangl2 (VANGL planar cell polarity protein 2)
- vclb (vinculin b)
- wnt5b (wingless-type MMTV integration site family, member 5b)
- yap1 (Yes1 associated transcriptional regulator)
- ybx1 (Y box binding protein 1)

Gene list: regulation of axon regeneration (GO:0048679)
